mitotic cell cycle phase transition
Mus musculus, Gene Ontology annotations

The cell cycle process by which a cell commits to entering the next mitotic cell cycle phase.

Identifier: GO:0044772
Parent terms: is a cell cycle phase transition; is a mitotic cell cycle process
Child terms with annotated genes: G1/S transition of mitotic cell cycle (78); G2/M transition of mitotic cell cycle (49); metaphase/anaphase transition of mitotic cell cycle (7); exit from mitosis (15)
Aspect: biological process
Evidence codes: IBA biological aspect of ancestor; IEA electronic annotation; IGI genetic interaction; IMP mutant phenotype

Genes annotated directly (4):
- Cdk1 (cyclin dependent kinase 1): acts upstream of or within, IMP PMID:18625720
- Cks1b (CDC28 protein kinase 1b): acts upstream of or within, IGI with Cks2 PMID:18625720 | involved in, IBA; IEA
- Cks2 (CDC28 protein kinase regulatory subunit 2): acts upstream of or within, IGI with Cks1b PMID:18625720 | involved in, IBA; IEA
- Smc5 (structural maintenance of chromosomes 5): acts upstream of or within, IMP PMID:26919979

Genes annotated directly: involved in, IEA (5):
Cks1brt, Cit, Ccnb1, Ccna2, Ccnb2

Further genes annotated to more specific terms (135):
Abcb1a, Abcb1b, Abcg2, Acvr1b, Ambra1, Anapc1, Anapc2, Anp32b, Apc, Arpp19, Atr, Birc5, Brsk1, Brsk2, Bub1b, Cables1, Cacul1, Calm1, Calm2, Calm3, Camk2a, Camk2b, Camk2d, Camk2g, Ccdc57,
Ccna1, Ccnb3, Ccnd1, Ccnd2, Ccnd3, Ccne1, Ccne2, Ccnf, Ccng1, Ccng2, Ccni, Ccnj, Ccnjl, Ccno, Ccny, Cdc20, Cdc25a, Cdc25b, Cdc25c, Cdc27, Cdk10, Cdk14, Cdk2, Cdk4, Cdk6,
Cdkn1b, Chek1, Chek2, Chmp2a, Chmp4b, Chmp7, Clasp1, Clasp2, Ctdp1, Dbx2, E2f3, E2f5, Eif4e, Eif4ebp1, Ensa, Eps8, Etaa1, Fbxl15, Fbxl7, Fbxo43, Fbxw7, Foxm1, Gpr132, Gsk3b, Hinfp,
Hspa8, Id4, Iqgap3, Itgb1, Kat14, Kdm8, Lats1, Lats2, Mastl, Mnat1, Myb, Myc, Nasp, Nek2, Nes, Nfatc1, Nfia, Nfib, Nfix, Phf8, Pias1, Pim2, Plcb1, Plk1, Plk2,
Plk3, Pole, Ppm1d, Ppp2r2d, Ppp3ca, Ppp6c, Rb1, Rbbp8, Rbx1, Rcc1, Rgcc, Rhou, Rpl24, Rps6, Rps6kb1, Skp2, Spast, Spdya, Tacc3, Taf10, Taf2, Tcf19, Tpd52l1, Trim71, Ube2a,
Ube2c, Ube2s, Ush1c, Usp22, Usp26, Usp29, Usp37, Usp38, Wee1, Wnt10b
